Factor: RUNX3 (RUNX family transcription factor 3) (part 3 of 3)
Species: Homo sapiens
Database: GTRD 20.06
Method: at least one ChIP-seq meta-cluster of the factor in the promoter, -1000 to +100 bp from the transcription start site

Bound genes, continued:
CUL3, ENSG00000237945, VMAC, ENSG00000272556, BBLN, APLF, AC128687.2, LOC101927468, ENSG00000247199, ENSG00000265888, PRDM2, DYRK3, ENSG00000276100, SMYD2, KANSL3, NPPB, LINC02453, MOB3A, PPP2R5CP, ZNF652, CMC2, GPATCH2L, BLOC1S5, MIR548H2, TNFRSF10A,
LINC01435, CSHL1, LINC01163, AL162591.2, TUBB2A, USP12, ZNF502, BCR, ARHGAP27, ARF3, ENSG00000252211, NUP210, SPIC, ZNF230, SAFB, DDX3X, HSP90B1, ENSG00000282885, ZCCHC8, LONP2, CNOT2, NDUFS5, RAPGEFL1, TMPRSS3, AF230666.1,
FRMD8, MADCAM1, GRK4, CCDC106, PRSS30P, ZNF253, RWDD2A, HAUS2, AFF3, PRPSAP1, ENSG00000260170, ATAT1, ENSG00000224535, GPANK1, KCTD6, HCK, NPNT, AC011257.1, THTPA, PHTF2, TIMM13, RETREG3, MRPL3, XNDC1N, AC022726.1,
STT3A, SRRM2, SLC4A5, CDC25C, AKAP10, SHF, MKRN1, RN7SL736P, IGHV3-21, ENSG00000278922, BOLA3-DT, PRPF4, MRM1, ATP5F1B, AC087289.2, AL590644.1, MCM3AP-AS1, CTTN, STARD6, COMMD1, FYB1, SEC22C, BCLAF3, CCDC88C, TMEM123-DT,
TNFRSF10B, CFAP410, ENSG00000254843, FAM222A, TRBV14, SETDB1, UBC, NUDCD1, OCRL, SLC36A3, LINC00309, RPP30, ENSG00000249372, ENSG00000259096, DCAF8, TBC1D10C, MIA2, DCAF15, ZMYM3, RILP, IL17RD, URM1, GGH, ZNF470, ENSG00000225880,
ACADSB, CHMP3, LAMA3, SYNJ2BP-COX16, PRPF18, ENSG00000238018, ENSG00000279886, UBQLN1, GNB2, TRIM46, DDX24, IL2RB, GRAMD1B, EIF2D, TRIM2, ENSG00000225513, RNU6-992P, ABCA4, UQCC5, CPLANE2, DLL4, AL161729.2, IGLV4-69, DCTN4, ENSG00000259943,
ZNF552, PRRG2, TDP1, RDH13, TXNRD1, MOCS2-DT, CBX1, COG2, IKBKG, VPS4B, ENSG00000223745, TTC32, AL354813.1, CHST10, SALL2, SLC7A1, ST3GAL3, G2E3, MORN5, LINC03046, ENSG00000271443, ALKBH5, CAPZA2, SART3, ZNF341,
VAMP8, NIT1, SENP2, YARS1, LACC1, ZNF35, BBS1, SNAI3-AS1, MIR193BHG, RPS19BP1, RCAN1, P2RX5-TAX1BP3, CD200R1L, RGS16, MRPL28, STXBP5, ENSG00000233547, ZNF700, CIAO2B, COASY, ARHGAP25, YWHAQ, SF3A3, ATP6V0A2, ZNF385C,
ATPAF1, FHIP2A, LOC100506235, DNAJC30, ENSG00000224680, SUMO1, NAA10, ZNF221, KIFC2, SEMA5B, UBLCP1, ENSG00000254537, ATP2A2, NUP155, DDX51, ADGRB3, ENSG00000251675, TRAJ19, RBMX2, KCTD5, NPTN, AC034102.3, AC090164.3, RBBP5, ENSG00000256128,
BTN3A3, GTPBP8, DHTKD1, RPL17P38, RPS4X, MPLKIP, PBK, GABRA6, RAB6A, VPS35L, RTCB, CTDP1, DAB2IP, KDM5A, MAPKAP1, PHLDB3, RHNO1, CLEC2D, ALDOA, KIAA0753, KDM3A, TRIM34, SPAG9, ZEB1, SEPTIN6,
C12orf43, CRK, ENSG00000268804, EXO1, TSHZ1, AC017002.1, MIR7153, SNRPF-DT, MIATNB, MRPL58, RAD18, KIAA0232, ARL2BPP10, ENSG00000278941, CDH24, LOC100996437, RNA5SP532, STX5-DT, ZDHHC7, ENSG00000250654, CCDC137, CCDC134, ARHGAP30, NAF1, NSMCE2,
AL157813.1, P4HTM, ZNF217, ENSG00000226233, RICTOR, HNF1B, ENSG00000256646, MRPL2, EXOC7, AL136115.1, SEC11A, TFDP2, BMF, AK3, WARS1, RN7SKP141, LPIN2, CREBZF, P2RY14, ABCD1, ENSG00000243491, GHET1, DAD1, SLC31A2, HSBP1,
CNTN4, SCAMP1-AS1, MZT2A, GRAP2, SLC49A4, ENSG00000273269, PJA1, MIR449C, LRRC34, ENSG00000267002, ENSG00000272172, LTA4H, VWA7, ENSG00000252410, CRLF2, NFAT5, CIRSR, AL121672.1, EFNA4-EFNA3, CHRNB1, ZNF518A, KBTBD4, SOX6, COMMD4, TRAPPC11,
AC068196.1, KCNIP2, EXOSC3, ANGPTL6, BRIP1, RPL21P55, GPN3, LINC01280, THEM6, CACNA1G, RPS2, LOC124903436, SERPINB2, RMND5A, EXOC1, ALOX5AP, PDLIM2, STXBP3, LINC00881, RNU7-27P, AC010761.5, HEMGN, ISG20L2, ZNF395, ENSG00000231123,
SLC41A2, SLC2A13, RRAS2, AL139035.1, DCTN1, MYB, PRDM10, LMLN, VPS26A, IFI44L, ENSG00000279605, RFK, RANBP10, ENSG00000270718, LOC105375903, GEMIN7, LRSAM1, BDP1, TTC39C, CENPI, PALD1, TRIM40, PLEKHA8, AC004839.2, NPEPPS,
ABI3, PCDHGB5, MIR5091, SNORD45C, FKBP3, C6orf62, RIC8B, PKM, DNAJB9, MINDY1, ERCC6L2-AS1, SEC61B, ZNF436-AS1, HNRNPAB, STAG3, ENSG00000249888, HIVEP1, SYNE3-AS1, ATG16L2, WFDC21P, MAPK1, RUNX2, AC078846.1, TRAF3IP3, RPTOR,
H2AX, HEATR3, C3orf38, FKBP1A, CKAP2L, EDDM3B, INTS6L-AS1, FAM168A, NECAB3, GIMAP6, AC008738.1, ELP4, NRAV, NAP1L2, RPL27A, DFFA, ABCD3, HINFP, NUCKS1, LRCH1, AC083900.1, AC020978.5, RRP7A, SELL, RHOH,
ZNF800, RNU6-1013P, FBXO8, IL7, ENSG00000249334, CHCHD5, FCRL1, MTHFD1, YME1L1, RFC4, H1-2, PRCP, LIMA1, CD36, SNORD25, ENSG00000224086, ENSG00000224988, MIR138-1, FIBP, NOL8, UQCRB-AS1, TNPO1, KLHL12, IFT122, KDSR,
CPNE7, RAD52, ENSG00000275198, SLAIN1, ENSG00000253711, SMAD3, LINC00863, CDKL5, ADD1, CTDSPL2, ENSG00000280987, CXCR1, GATAD2B, NME4, AC104791.1, VSX1, OIP5, AL451042.1, PLEKHG5, WDR70, AC131971.1, FRA10AC1, AC011939.2, STK16, ENSG00000262352,
RPS6P17, TMA16, LOC124900558, PJVK, RNU2-34P, WAPL, ZNF696, SPHK1, FGFBP3, PDZD9, AC112721.2, XIRP1, GORASP1, TMEM221, ADRA2A, TARS2, ENSG00000277941, CDKN1A, AGPAT2, RHOA, ENSG00000262879, PPP1R3D, POLG2, GPNMB, NBPF25P,
NUBPL, GLCE, SMC6, WIPF1, KDM4D, TXN, PDSS1, TRIM28, CLEC16A, CORO6, ZSCAN5A, ZNF335, AC211433.2, KIF2C, RFC3, QPCT, CENPQ, RNA5SP144, B3GALT6, FBXW8, SDHAP3, SAT2, TMEM235, TRMT10C, EIF4ENIF1,
GET4, CDC42, LOC100420205, ENSG00000175170, FBXO9, SDHB, TOP6BL, NSRP1, REV1, UBA2, KIF20B, LINC01635, TMEM69, SLC60A2, EIF2S3, CNST, CDH13-AS2, RPS15AP1, AC022762.2, TIMM29, LOC124901449, AREG, YPEL5, SNORD53, FUNDC2,
FKBP14, ZNF706, TERF1, ENSG00000278013, MEIS2, FAM47E, CNDP2, ENSG00000268400, DHX34, TUBA1C, ENSG00000280371, CCDC80, SLC25A24, PKHD1L1, KLRD1, CUX2, RNA5SP113, AKR7A2, AKNA, HAPSTR1, ENSG00000259799, CYB5D1, ZNF557, ZNHIT3, RNF169,
PLK3, ARL2-SNX15, CHAF1A, ETNK1, MIR6813, PLD6, AC080078.1, TIGD1, E2F6, RPSA, PRICKLE1, ULK1, UBE2V1, MBNL1, AL450267.1, CEP68, ENSG00000184068, ATP6V1G2-DDX39B, PTPRC, CSTF1, NDUFV2, NMNAT2, UPF2, ENSG00000279396, TPGS1,
ENSG00000279340, PFAS, RNA5SP155, UQCRB, USP9X, IGFBP7, RNU6-369P, GRIK4, NCAPH2, EMC10, FBXL19, POLM, PDCD11, ZNF143, EGR4, OXLD1, DBNL, WDR11, ZRANB2, QNG1, PGAP1, ENSG00000279119, ARHGAP9, ENSG00000238063, HCFC2,
NFYB, ENSG00000204055, CYP19A1, UBAP2, SBNO2, PHB2, FSIP1, NR1H3, PAG1, FEM1B, FBXO31, ENSG00000263020, LOC124900383, RHBDF2, CHD2, LOC105371240, GADL1, TEN1-CDK3, OTOP2, BNIP3P23, FERMT3, FCMR, MRPL4, MARCHF3, ALG1L2,
CCNB3, RIMOC1, ZNF500, TESK2, STXBP5-AS1, EHHADH, PPM1G, TMEM115, CPLX1, ENSG00000272662, KLHL3, TAOK3, RNU1-38P, ENSG00000233730, NCF4, ENSG00000236862, AC100861.2, ELK1, ENSG00000242073, DNAJB1, POM121C, NDUFB1, ALG10, ARHGAP4, AMPD3,
AC011840.3, UBXN4, STARD13, ENSG00000255958, ADGRL1, TEX261, AL158211.2, RBX1, SELENOI, ENSG00000226942, RND2, SLC1A4, AC106874.1, EPS8, FOXN3, SNORD5, BACC1, BNIP5, NUDT4, ENSG00000254791, AC079305.1, LINC00240, INTS8, GCNT2, POLE3,
LINC01852, SEPTIN7P2, ATP6V1B2, RPL10, RPL23AP82, RN7SKP222, OPA1, SOS1, HUWE1, DTNB, BZW1, TMEM37, POMP, ENSG00000227775, KLK2, SNHG10, ENSG00000231802, BICRA, AC016737.2, OGFRL1, AC010976.1, SLC16A11, SEC31A, WDR43, GRHL3,
PTPN3, MT2A, AC126696.1, PATZ1, TCF3, ZCCHC2, MSTO1, CFAP96, AC104123.1, PDE7B-AS1, RABEP2, COLGALT2, PMPCA, VTRNA1-2, MAP2K1, NOP10, RCC2, ENSG00000245322, PSMB1, ARMH1, FGL2, SH3GL1, SLC12A5-AS1, DOCK10, U2AF2,
WDR4, AC016831.1, TRIM62, KCNN1, CEP83-DT, RPL37, COX16, ENSG00000230284, ENSG00000260285, SAMD3, URB2, CDH17, FAHD2A, ENTPD7, DNAJB11, KIF15, PIN4, MSC-AS1, POLR2K, SSRP1, LRRTM3, ENSG00000253582, DLST, ZNF606, AC137630.3,
SPOCK3, HES6, UBE2D3, DDX11, BDNF-AS, CNIH4, PNPT1, IDE, ENSG00000270344, NDUFA3, NFKB1, ENSG00000245750, ATXN2-AS, RNF145, JMY, SLC75A1, AC004069.1, MSH3, DGKG, TMEM243, TRAJ50, ADGRB2, ZC3H7B, KCNC4-DT, RN7SL209P,
INTS3, AC114956.3, ENSG00000225806, ENSG00000259595, TOM1, ENSG00000278050, AL596087.3, KLHDC4, AC100791.2, ARHGAP31-AS1, SYAP1, MTIF3, PPARD, ATF6-DT, ACSS2, RGL2, ZZZ3, RN7SL525P, NECAP1, ILF3-DT, DNAH10, HIPK3, ZNF169, ZNF516-AS1, CENPT,
DYM, ARMCX4, ACIN1, TRAJ60, ITPR1-DT, RN7SKP9, AC245014.3, COX11, FCRL6, CASP6, LINC02550, TTF1, NR3C2, TUT1, EMC4, NSD3, MIR130AHG, SLC23A2, CLDN1, API5, DPYSL3, MRPS10, ENSG00000256237, AC132872.1, RBM15B,
LOC101927413, HYAL1, AC091965.4, ERLIN2, ERMN, BPI, PCM1, MAP3K21, LINC01629, GNB1, ENSG00000218313, PRKDC, MKLN1, RABGGTA, COMMD6, NEDD4L, AP3S2, HEY1, ZFAND3, MICAL3, HINT1, TMEM266-AS1, TCEA1, CCDC47, MUC1,
MARK2P5, KCNN4, TRAF3IP2, ASB5, CDK13, IFT38, ENSG00000279431, AC242426.3, LAP3, ENSG00000283233, DHRS4-AS1, SEC23A-AS1, LOC102723324, LOC124900205, RPL32P22, AC007250.1, ZNF451, ZNF268, TSPAN1, RSPH14, ERBIN, SLC38A6, MORC2-AS1, PSMD6, ZNF16,
ATP6AP1-DT, BTN3A2, ZNF569, UBE2F, POU6F2, ENSG00000115239, RUSF1, SLC38A9, LINC03062, ENSG00000272693, SSBP3, BLTP1, LOC102724087, AAK1, CGN, USP7, LINC02762, PBX1, ARAP2-AS1, BCL9L, CHP1, SERF2, SLC45A4, LRP4, STOML1,
ATG9B, GTF3C5, NRF1, KHSRP, TRABD, GYS1, SSBP2, LAMP1, ARID1B, E2F4, B4GALT5, GPR6, TREML2, RMDN2, MUC13, CHPF2, TTC7B, FABP5P3, ENSG00000269243, ENSG00000279446, LRRC32, ENSG00000269026, KPNB1, SLC60A1, OTUD5,
XXYLT1, ACAD8, HDAC5, LINC02090, DDN, LCDR, ENSG00000279991, AC007881.2, ARL6IP5, ENSG00000269859, CELF5, AC127024.2, AC021016.3, SLC39A13, HSPA1A, DDX23, DYRK4, HECTD3, LINC01465, CENPL, CLIC5, SHBG, RORA-AS1, CYRIB, ELL3,
ETAA1, PDE4B, SRD5A3-AS1, WDPCP, TRIAP1, GFER, GIN1, TIPARP, RTF2, IDH3G, LRRC28, NAPSB, TNFRSF14, RNF220, IREB2, MIR1245B, AL136982.7, NDUFB6, IFTAP, PFKL, NALT1, SNORD59A, SIRT6, VPS37B, B3GALT4,
RPL9, COMMD2, PRKAG1, PLGRKT, SH2B1, SHMT2, ENSG00000233626, GTPBP3, TAF4B, AC008507.2, ENSG00000141858, PIGZ, CERS6, UBQLN4, TIAM1, ABHD14A, ARMC5, VEZF1, GALNT6, LOC124902280, TECPR2, DDX55, SRF, RNA5SP452, CLEC12A,
AC090340.1, GUCY1B2, GPHRA, CUL4A, ENSG00000272273, MORC3, ELL, ENSG00000178882, ENSG00000273184, PRDM4, P2RY8, ANKEF1, HBP1, IPO9, TRAPPC2B, ZNF594-DT, AKT2, MANSC1, CARMIL1, PIGL, PDE4D, TMEM181, USP30, HSPE1, PHACTR1,
TIMM17A, AC084876.1, SND1, SEC63, NDUFA7, P2RX6, ENSG00000281676, KALRN, TMCO4, ENSG00000224616, ZMYM4, TMEM108, EXT1, SSPN-AS1, ADAM22, DPP6, ZNF598, NPHP1, XTBD1, PRPF19, PSME3IP1, LOC105370460, MACC1, S100B, LMNA,
NOC2LP1, AC010273.2, ASB8, NPW, ALKBH3, BAIAP2-DT, RNF227, INTS4, OXR1, RAB43, SPAG8, ACTR3, THYN1, RAPGEF5, SNHG11, LOC105375861, ATP6V0CP3, ENSG00000271119, CAMTA2, DHRS12, KIAA0513, HNRNPA0, FCHSD2, ENSG00000238279, MIR3185,
PTRHD1, RNVU1-26, KRT18, TNFAIP3, MCM3AP, UBA52, HSPB6, PPHLN1, ENSG00000279599, INPP5K, TEF, ZHX1, THEM4, TPST1, MAPDA, ALG1L10P, WASL-DT, ABCF1, ZFPL1, MAL2, MCRS1, GEMIN8, HILPDA, ZNF561, PLD3,
RNU6-1078P, NAT1, CCDC157, AC067930.1, ENSG00000257065, ENSG00000269019, C8G, H4C3, AC036214.2, ENSG00000281741, ZBTB1, AC068205.2, DHX58, KAT7, TLK2, GPX2, HNRNPL, BATF2, KLF6, ARPC5, CNTN3, AC093010.2, ENSG00000282682, ACADM, AC117498.1,
TBC1D8, SCARNA13, CCR10, ENSG00000225969, MIR3181, IZUMO4, HERC1, ENSG00000259784, PSEN1, LOC283683, ENSG00000220541, RNVU1-6, SLC25A23, SYNJ2BP, TNFRSF9, RNA5SP46, LINC01227, MBD6, SULT6B1, P2RX5, LMO4, AC018761.3, LINC02236, AC004771.3, GRPEL2,
CNTNAP1, CNOT4, NTAN1, APMAP, TTC33, C3AR1, OLA1, PDZRN3, GPRASP3, GSN, TCP1, ELOVL6, SLC35D1, SEPTIN1, CENPW, PCF11, RN7SL254P, C19orf12, RAC1, PPIL3, YLPM1, TPRG1, WNT10A, CCDC83, TNFSF9,
TESPA1, USH1G, AC010333.3, CCER1, NOXO1, NR3C1, PCMT1, P2RX1, RAB29, CD101, AL022313.2, MX2, MDH1, RPN1, ZNF524, ATF3, AC005609.5, LAMA2, PRORP, CD244, USP21, RPL30P12, KCTD21-AS1, QSER1, ENSG00000255513,
ENSG00000279157, MOB3B, TUBG1, MNT, NSMCE1-DT, C9orf43, SGF29, HMGB1, PRPF38B, TNKS2-DT, SSBP1, LOC124900316, ZNFX1, ENSG00000269181, BIN1, AC012313.9, C1orf220, MIS18A, CRADD, AC107980.1, PACSIN1, BHLHE40-AS1, MTCH1, CSNK2B, CHMP6,
NOS1AP, RSU1, ENSG00000259918, PARP2, AVL9, ENSG00000275625, IL17RE, RNU5A-1, TSHR, C1D, FAM222B, ENSG00000272446, PNPLA6, NFKBIE, CCL3, RN7SL692P, H2AC25, NTRK2, PIGC, FKBP15, INTS5, AC098614.1, ENSG00000249085, SNHG31, RNF126,
CCDC138, ENSG00000188185, ELAPOR1, DNAAF10, MIR27A, ENSG00000238132, MFF, SRSF3, AC009779.5, HCG27, TOR1A, NPLOC4, ENSG00000259826, RN7SKP175, ARFIP2, CARS1, POU6F1, IER3IP1, AL050403.2, LY9, ENSG00000259288, WASL, CCDC192, MIR3188, WASHC2FP,
CIAO3, NBPF19, LMBR1, RMC1, ZNF808, IRF2, LOC124902860, AC010542.2, SCYL2P1, KXD1, CCNG1P1, MS4A15, SYNE2, MTURN, RBSN, MAPKBP1, SUPV3L1, ENSG00000255508, PINK1, ENGASE, CPAP, PRC1, ENSG00000280331, TAF13, CAPN7,
WDR83, EIF1B, TSPAN10, KPNB1-DT, FAM216A, AC008443.4, SQSTM1, ENSG00000270866, AJUBA, ENSG00000226864, ENDOG, ZBTB24, MIRLET7A1, NR1D2, G6PD, GTF3C6, CASC8, LOC646548, ZNF155, C6orf89, CAPRIN1, CANT1, TGOLN2, KLHL32, INO80E,
ENSG00000280326, AC084346.1, ENSG00000272931, KANSL1-AS1, WASHC5, ZFP30, PELP1, MIR3667HG, ENSG00000261202, KLC4, NDUFA8, UBE2M, SNHG4, LINC01780, SDR42E1, TRAJ22, LINC00926, CDC42SE2, ENSG00000265118, ENSG00000272865, CCDC28B, ENSG00000250330, ITGA4, ENSG00000226859, TIMMDC1,
MAP3K12, SLC25A3, MARS1, BKGD, TCTA, MED10, LINC02608, HDAC8, AL450344.2, SHQ1, XIST, HMGA1, RHOG, POLR3B, SKIC3, AL031665.2, BPNT2, ENSG00000261029, TASL, STK11IP, ZNF333, GGPS1, SDK2, CYP1B1, MYH9,
WDR75, E2F8, AAGAB, EEIG2, ENSG00000167807, AC006116.5, BSCL2, LINC03143, SNORD50B, IKBKB-DT, CHRNA1, CPT1B, FAM3A, RN7SL363P, AC008700.1, TTC38, PARP4, CEP63, CLCN2, FBXO42, USP53, PEX7, TIGD6, SOX2-OT, CCL24,
ADGRG1, BAALC, UMODL1, PARG, PTPA, SKA1, PRKCD, AC015795.1, SIRT3, PIAS2, TMOD3, JAML, COA3, LOC107984643, UPP1, USP6NL, STK38L, ANKRD46, ACBD5, IGHV5-78, ENSG00000251489, ENSG00000228639, EPB41L4B, ENSG00000250562, ENSG00000176933,
AC108058.1, RAB21, AL353708.3, CALR3, CHCT1, ENSG00000272081, ENSG00000230612, CBLL1-AS1, SNORA48, SLA, COPB1, MAP4K3-DT, DHX8, PTGES2-DT, ENSG00000280671, TAB1, ENDOV, TAF4, ZNF121, MIRLET7IHG, CR559946.1, ASNSD1, AC007686.2, ALG9, TCTN1,
UQCRH, PCMTD1, DESI1, METTL2B, COPS2, PROSER3, ENSG00000275406, RNU6-163P, SLC35A5, CTDSP1, PFKFB3-AS1, CCL27, ZNF551, POT1, ENSG00000229647, DPY19L3-DT, AC025576.1, RBM42, RPL5, MYO16, CFAP157, GNPDA1, RN7SL2, SNORA70B, TMEM168,
THADA, MAP3K7CL, APELA, ARGLU1, LRRK1, MBOAT1, ZNF141, PSMA2P3, LINC01347, AL109914.1, CALD1, AF213884.3, NADK2, ENSG00000256393, NKTR, AP001189.4, GTF2B, ZKSCAN5, MEF2A, ATG5, CTSW, ENSG00000255422, DCTN5, ATXN2L, CYFIP2,
IL5, DBNDD1, ENSG00000280400, PPP6C, MPC2, SYK, CDC16, HEATR5A-DT, FAAP24, ENSG00000236930, SMU1, CDK5RAP3, PLA2G4C, ENSG00000224555, LCMT2, IFT54, EIF2AK4, VPREB3, PKN3, IL2RA, LINC02028, CASKIN2, GUSBP2, GOLGA4, UBALD2,
BX323046.1, GSTM2, TXLNB, HK2, AC005342.1, RDH10-AS1, ENSG00000175779, ATG10, MAP4K5, ANXA5, ENTREP3, IFI35, C1orf52, ENSG00000260249, DDX47, SLCO4A1, ENSG00000268267, ENSG00000231154, SUPT7L, DECR2, GOLPH3, LOC100421465, STK17B, HAUS6, MAX,
AP001062.2, SRGAP3, TAPT1, NOTCH4, CLU, ENSG00000250222, ENSG00000272980, TRPM2, PWP1, SYPL1, NIP7, ZNF543, ATAD5, ZDHHC21, ENSG00000283528, NACA, NIPA2, ATAD3A, CEBPZ, ENSG00000271495, ZNF562, POLA2, STRN, TTL, RNVU1-14,
RAB11FIP1, CCNE2, AL137026.1, DXO, PIGB, ZBED3-AS1, SUPT5H, PDP2, OSER1, ENSG00000224093, ARL8B, PIGBOS1, LINC01020, MRPL9, SNRNP35, MIR6860, N4BP1, ENSG00000258469, PLTP, SELENOF, ENSG00000275646, GHDC, ETS1, AL023881.1, SLC4A4,
OSGIN2, ENSG00000224897, GNB1-DT, MIR5690, RNF13, GCDH, LIG1, SEC23B, RAD51C, VPS8, ITGB6, KAT6A, ZACN, PCMTD2, CCDC74B, DNPEP-AS1, CHIC2, ACTR3C, SCRN3, SIRT1, P4HB, ENSG00000259709, EIF4E2, POFUT1, CCDC146,
TMEM9, SRCAP, RAB26, FYRD1, TMEM156, ENSG00000256514, TFEB, TARBP2, BCL6B, RUBCN, LOC101928008, RASSF9, BCLAF1, GTF2H2C, DUT-AS1, RIC3, ENSG00000283339, CRIM1, TATDN3, GTPBP4, HIVEP3, CD79A, HNRNPA2B1, ENPP2, CREM,
ENKD1, ENSG00000246560, RPS10, STX18-AS1, SMAD4, USP16, AL031848.2, OTUD7B, TRMT2A, LINC02984, LINC01572, MIR4270, RAB27A, KANSL2, ZCCHC9, RMP64, CTSS, SUCO, ENSG00000231188, ENSG00000225642, TADA2B, LOC122526780, ENSG00000233672, CNR2, ARL2,
TTC28-AS1, MTMR12, FUS, CDIP1, HEATR5A, ENSG00000215720, NOP2, KLHDC8B, TDRD10, ENSG00000186301, TFB1M, ENSG00000196826, ATL3, MTG1, ENSG00000256837, TMEM230, LOC124904890, SPP1, POMZP3, RPS15AP29, CENPC, RPL17P41, MIR4471, RBM47, RAB24,
NACA4P, GCLM, ALYREF, ENSG00000279356, SIAH1, ENSG00000226912, DDX25, DAZL, VCF1, FLJ38576, ATXN7L2, SLC22A23, ENSG00000223282, ARHGAP40, RPL17P27, CFAP20DC-AS1, SF3A1, TOR1AIP2, POFUT2, NUP88, VLDLR, NUGGC, RCAN2, TAF1D, CLDND1,
B4GAT1, CLDN14-AS1, LRP4-AS1, GPR21, MIR4435-2HG, NREP, DENND4C, DOCK2, SNX27, MSANTD2-AS1, ENSG00000235151, ANKLE2, POLR2C, MIR188, PIDD1, C19orf38, CIPC, CGGBP1, RNA5SP493, HAUS5, C1orf35, ARHGEF7, CACNA1D, FBXO17, TSNAX-DISC1,
VASP, PBRM1, ENSG00000120709, DPF3, BCRP2, MRPL17, ENSG00000279907, LPP, XRN1, ZNF182, SLC2A1, TBC1D9B, REXO2, PNRC1-DT, ANKRD16, DENND10, CIZ1, AC096745.2, UGP2, LOC124900300, DHFR, AGO1, DHODH, PMEL, CD226,
ENSG00000272438, PARP14, KLHL22, SPESP1, LOC100130612, ENSG00000272617, ENSG00000235491, SMG1, CFAP276, RNU1-19P, MYCBP2, ADCY3, FN1, RPS23, PFN1, RFNG, MFSD11, ANKRD13A, TBC1D25, HEXA, MIR3202-2, HHEX, ENSG00000269547, ABCA17P, LCIIAR,
ATP6V0D1, TNFSF14, ATP1A1, ENSG00000259953, BAZ1A-AS1, HCFC1R1, SNRPD3, ZNRF1, COX6A1, LCP2, BRWD1, BZW1-AS1, KATNAL1, ENSG00000271918, RRN3, ENSG00000277496, ENTPD1-AS1, LINC02958, SNAPC3, LOC124903031, ATPAF2, NSMF, RBM7, HPX, LOC127814295,
VPS52, CCER2, ANKRD11, STK32C, OSTC, PTEN, SCAT1, SMG6, LOC100130357, NELFB, FXN, CARNMT1, PTPN7, LONP1, VIM-AS1, LTBP1, MIR3180-5, RGS5, ANKRD62, PACSIN3, RAP2A, SLC14A1, NARS1, C12orf42, MYO18A,
TMEM71, GPR34, SCG2, PIH1D2, CCDC50, GSTP1, WDR31, DICER1, MED26, CIMIP4, ZNF544, SLC26A11, SAR1A, AC246785.3, RPL17P43, PNISR, SLX9, CCND1, PCDH8, MIR4512, AIM2, ATXN1L, ZNF664, PRKCSH, AP005329.3,
IKZF3, AKAP5, TRCR1, CRLS1, ABI1, SNORA16A, PSPH, SELENOK, MASTL, HSPA9, INSL6, ARB2A, RAD50, DHRS4L2, DCLRE1B, CAMTA1, INTS10, KBTBD6-DT, CD274, CEP295, STAT4, UBAP1, SGPP2, CTNNBIP1, CD81,
RTBDN, TMEM147-AS1, LINC02425, CCDC92, ENSG00000256164, ENSG00000249881, FLI1, DNAJC8, AC017104.1, SPRYD3, CTRB1, MIR6790, LRPPRC, NEK6, LYLDT1, WNT1, WNT10B, CFAP54, ZDHHC14, PMEPA1, TMTC4, ZBTB38, PAK2, COPS7B, KLRF2,
ENSG00000259251, GLDC, DYNC1LI1, LOC124904671, KRT7, ENSG00000279601, TTC9C, ANKMY2, ENSG00000122043, MAST1, ENSG00000255144, TJP1, KLF7, SLAMF8, ADAM15, FKBPL, ZYG11B, LOC101929566, DOCK6, SDF2L1, ZBED11, GINS1, APC2, ENSG00000235366, PARP12,
AL008635.1, HHLA2, ENSG00000279821, MTNAP1, AC008403.3, TPM3, UBXN11, CPT2, GNA11, FMN1, MIR2113HG, NDUFAB1, ENSG00000273272, ZNF331, ENSG00000230428, AL133396.2, PDS5B, GGA1, ATP2A1, RNVU1-2A, RNU6-565P, ZSCAN31, MTCO3P2, ATP5MJ, RPL5P24,
ZNF605, TXLNG, CRHR1, CENPU, NCAPG2, MIR6745, MECR, MROH8, AL513314.1, MBIP, DNPEP, PRKAB2, CREB3L1, PNO1, LMNB1, LOC101927702, TOMM20, SCAND3, USP48, BLTP3A, DLL1, KANSL1, AC008750.4, GOT1, PIK3R1,
WFS1, ASXL1, ZIK1, SDF4, TSACC, RMDN3, LINC01506, ENSG00000255790, IWS1, ALPK1, ENSG00000259763, GARS1, SMG7-AS1, COPS8-DT, IL5RA, ANAPC13, KRT8, MRPL54, AC090948.2, PRMT2IP, SFTA3, PLAGL1, AP001172.1, TLR1, AC145285.6,
NECAP2, ENSG00000244879, FGF8, CPSF6, MIR7-3, C1RL-AS1, TRAPPC13, ENSG00000257252, KIF7, GLYATL2, PPM1A, RPL32P23, ENSG00000248682, ABL1, HCFC1, METTL6, ENSG00000181222, MTMR2, RBM6, EIF5, CDC14B, HDAC4, HOOK2, HEXA-AS1, REV3L,
EIF2B3, TOR1B, BRPF1, RPLP2, CDCA2, CKS2, DOK2, JAK3, BCCIP, SMARCA2, LOC105371773, DSTYK, AC113361.1, SYS1, ASNS, CORO7, ENSG00000139323, ENSG00000259164, ECH1, CREBBP, SNHG1, FOXP1, DUSP11, GIMAP1-GIMAP5, EIF2AK1,
ATF7-NPFF, RBM4, AL451007.2, ENSG00000267321, TRAJ23, FAM219B, CYLD, TRAPPC12, LOC124903372, ENSG00000231547, SLC26A2, PSMA2, TLE3, BBS4, PTPN12, SNORA78, AKAP2, EXOSC1, UBR5, MIR5708, TMEM177, ATF7IP, SCARB1, ENSG00000260430, GH1,
IDO2, ARHGAP31, AC009403.2, OTULIN, ATP5MC2, DYNLL1, ACSS1, RAB3GAP2, VNN2, ENSG00000235159, DDX11-AS1, RB1, CCL3L3, MRPS24, ZNF519, SNAP25-AS1, SYCE3, COPZ1, CASTOR3P, TRANK1, ENSG00000229421, HFE, ENSG00000257489, MIR4773-1, ENSG00000279329,
RTEL1-TNFRSF6B, H4C4, COG1, INAFM1, ABCF2, TRBV7-3, LOC124903956, KCNIP2-AS1, ENSG00000223398, ACADS, ENSG00000257514, ATOX1, PCDHB9, RNU6-351P, CENPP, NSMCE1, PPIA, FRAS1, MAML2, MIR759, TMEM39A, NDUFV1, EFNB1, CATIP-AS1, MRPS18C,
UBA1, CORO1A, AC093424.1, ENO1-AS1, POR, FAM88B, PLB1, RPL7A, LSM4, STRN3, MAP3K11, EPN2-AS1, MGAT4EP, ID2, ENSG00000259354, SLC12A2, ACOXL, FYTTD1, ENSG00000228340, GMPPB, GPBP1, RSAD1, RPL7P52, ME1, WDR82,
CHD4, ZSCAN23, PRKACA, LINC00578, AL645941.1, TXNDC15, RAB7A, STRA6, ZNF827, TMEM18-DT, IPO7, ENSG00000236519, RAP2C-AS1, NEURL4, AC118553.1, CD63, ENSG00000203804, ENSG00000270299, DHX16, SPAST, ECI1, ENSG00000228288, ATP13A4, LOC124904522, ACP2,
ENSG00000267036, ENSG00000275468, ENSG00000269954, ATXN7L1, MTATP6P26, SCN4B, STAU2, RNU7-13P, SNORD26, MYO1A, KIAA1586, ZBTB5, POLD1, FIZ1, GNAT1, UBE2V1P7, CSH2, SDCBP2-AS1, ENSG00000216378, EVL, MMRN1, RBL2, H2AC17, ENSG00000283220, DDR1,
BDH1, SDHD, STIM1, COL16A1, LRRC37B, TRAJ20, ENSG00000280194, IL6, AC007610.2, BDH2, MZB1, SRSF11, UCHL3, NCALD, PLEKHH2, TMEM150B, SEPTIN9, ZC3H7A, FDX2, PRDX3, RABEP1, AC117473.1, MIR3153, NBPF14, FAM107B,
JMJD1C, ZNF839, CFAP251, BAK1, ENSG00000273154, ENSG00000235811, MIER1, QTMAN, LINC01619, SPICE1, ENSG00000248884, RBM20, ITGB2, CPNE8, MICOS13, PPP5D1P, IPO9-AS1, WDR41, CLIC4, ENSG00000244573, HNRNPU, LINC01531, NFATC3, ANO10, ZNF516,
RNF207, CCNDBP1, SMPD4, AL139384.2, HIGD2A, SLC66A1, PRR14L, RUSF1-DT, MYLIP, FXYD6, TIMM44, ENSG00000270876, CST3, GPATCH3, NDUFAF1, OFD1, ZNF227, AP002008.1, ABR, BLOC1S5-TXNDC5, ENSG00000156273, HMG20A, FBXW5, ACCS, ACP1,
LSS, MTA3, ANKHD1-DT, SEC24C, EGLN3, AC005332.4, AC073263.2, LINC01732, RWDD4, BTBD1, DNAJC11, DEF6, GALNT2, XKRX, DDR2, ACRBP, KMT5B, ENSG00000258957, LMTK2, ENSG00000280277, ENSG00000259580, PPM1M, CEP350, MS4A5, USP4,
PRIM1, ABCB10, LARGE1, MIR4774, LIG3, CCDC174, EXD1, SAXO5, DMXL1, TMEM63B, C5AR1, BRSK1, SRSF10, CAMSAP2, ENSG00000274760, AC007378.1, MRRF, STAU1, AGPAT3, EPB41L2, TMPOP2, CLUL1, ENSG00000271855, PDIA2, OPN3,
CALCOCO1, RGPD8, ENSG00000237298, SERPINB8, SUGCT, ALDH3A2, ODR4, AC013726.1, ENSG00000225253, ENSG00000256950, PIK3R4, HSPE1-MOB4, PKN2, CTU2, MIR128-1, PPP3CB, NKAP, AC024267.6, OXA1L, C1orf53, RPA2, DUSP2, LRRCC1, GAS1RR, UVSSA,
RNA5SP482, ENAM, ENSG00000255432, FBXO3, SLU7, YWHAH, TRAV18, CCDC9, ZBTB20, YAP1, C4orf33, RNA5SP168, ENSG00000229097, INPP5D, CHRNE, ENSG00000261471, RGL1, ASAH2B, RNF139, ERI3, LILRB4, SNCAIP, ENSG00000231381, ANKRD17-DT, AC117386.2,
MIR3124, ENSG00000256632, DCAKD, MRPS31, USP14, ENSG00000279742, TEX38, RNVU1-21, SLC3A2, DPF2, FBXL5, RGS1, LOC105375878, SNED1, AC007029.1, GAN, ANTXRL, LRRC45, LINC01600, FCRLB, ARMCX5-GPRASP2, IGHMBP2, CD53, RPS3, ZSCAN12,
TCP11, LEMD3, ACTB, ZFP2, ERC2, TMCC2, BTG2, FAM151B, KDM5B, IGF1R, MDH2, OTUD4, ZNF230-DT, AC005972.1, AC012501.2, ZSWIM3, RLF, ECD, PABPN1, ENSG00000197912, ZNF541, NEDD1, KCTD2, MAB21L3, LINC00933,
SSR2, VPS16, AC039056.1, RAD23A, TLR9, B3GNT6, PLA1A, ATP6V1G2, IGLV1-51, FNTA, EDC4, RPL7AP60, CAVIN3, FBXO36, MIR100HG, ENSG00000278144, MIR609, XKR4-AS1, FADS2, DEMA1, PIERCE1, ENSG00000261067, PHLDA1-AS1, CRYBB2P1, DGKH,
AC084291.1, PLSCR1, RGS6, LOC105369728, GDA, KMO, HSPA5-DT, ENSG00000235181, OR1F2P, RPL11, LY75, LOXL2, NRG4, GLIPR1L2, CCDC59, TMEM242, ABT1, PACS1, TNIP2, MYO1B, ENSG00000277427, TM9SF2, HECW2, RNY3P11, PLRG1,
RPL23AP6, ZNF549, FHIT, ENSG00000259867, ENSG00000277572, SLFN5, GLIPR1, ENSG00000283208, ENSG00000253186, MIR3142HG, GTF2H3, RPS18P1, RPRD1A, GALE, PLEKHA1, TFPT, POLG-DT, ENSG00000255311, LINC00609, XKR9, RALY, PRICKLE3, KLHDC10, CFAP107, OGFOD3,
TAF8, LOC124906209, SERBP1, ATM, JMJD6, UBE2Q2P1, FH, CRY1, AC138123.1, DTNA, TXNDC9, NR2F1, DUS2, ERAP2, TMEM51-AS2, RASSF4, AC012181.2, ERICH3, CLCN6, RWDD2B, PLCG1, ARPP19, GLT8D1, CENATAC, ENSG00000230185,
ENSG00000225046, PLEKHH1, ENSG00000261349, LOC105374971, LBH, AC009120.2, NSUN5, CPAMD8, AL357033.3, FBXL3, LOC105371430, ZNF546, RPL26P5, RIC8A, ENSG00000137843, C7orf57, ILK, ENSG00000260479, SNW1, NOL3, ENSG00000267174, ENSG00000238344, ENSG00000251301, ANKRD31, SDCBP2,
FAM171A2, CCDC136, ARK2N, SMAP2, ENSG00000271991, USO1, VSIG10, MACC1-OT1, BCKDK, SPRYD4, ENSG00000266891, ECT2, ZNF609, EXOC6B, AMZ2P1, CDYL-AS1, SYN1, MARCHF1, NEK8, AP4B1, NAMPT, NPAT, ENSG00000242444, DGKE, PHF2,
BCHE, LRRFIP2, OGT, SPRED2, IGLV4-60, USP36, ENSG00000256552, HYAL2, IL13, AC026191.1, LINC02532, ENSG00000273189, CROT, NBEAP2, CXorf58, NTMT1, AC135782.3, CIAPIN1, SYCP2L, REEP6, APOBEC3H, ENSG00000280440, GSK3B, HAUS1, LOC124901355,
RAB3IL1, SYNGAP1, APOLD1, LMAN2, IRGM, INKA1, ZNF320, KIAA1958, MRPL39, ARHGAP26, ZNF497, ENSG00000162840, ENSG00000259348, RPL21P130, LINC-PINT, TIGAR, NKIRAS1, GLRX5, ENSG00000268186, PAK3, VDAC1P9, SRA1, INPP5B, COQ2, NKIRAS2,
UACA, TRMT13, ZNF559-ZNF177, RPL5P16, FBXL13, ADORA2A, PHF11, ZNF747, SLC38A7, DYRK1B, AC011498.1, RPL39L, HASPIN, AC074044.1, CNTRL, TICAM2, CFAP20, DLG2, LRFN4, PRDM1, DUSP10, ZNF692-DT, UBE3B, MFN1, ENSG00000271361,
KDM8, ENSG00000228816, PCNX2, ENSG00000237352, LILRB1, RNU5B-4P, MARK4, SPSB3, ITGA9, TM7SF3, LMNTD2, BUB1, SBNO1, CORO7-PAM16, CYTH2, UBE2H, ENSG00000213025, DPF1, LINC01871, RAB18, RRP9, DTD1, PPP2CB, SLC25A36, ENSG00000260213,
CROCCP1, GPR84, MIR6888, AC005757.1, VASH1, SERTAD2, C22orf46P, CDR2L, NANOS3, CATSPERD, B4GALT3, CBX3, SRP68, ENSG00000224321, TGS1, ZC3H3, ZMPSTE24, POU2AF1, KLHDC9, DYNLRB2, PIK3CA, FNDC3A, LINC03011, GOLGA1, COMMD9,
RBM15-AS1, MAN1A2, ZHX1-C8orf76, MMUT, ENSG00000142539, AC108673.2, AC134043.2, COL6A4P1, YAF2, DIXDC1, ENSG00000224344, CEP290, PCSK6, CNGA1, AC012640.3, LIMD2, HMGN1, ZBTB45, HSP90AA1, CYP46A1, AL353732.1, GH2, HARS1, THAP6, MIR3945HG,
MIR4493, PICALM, HES1, TMSB4X, ZDHHC17, COXFA4, QRSL1, ENSG00000279923, RNF44, CDC73, SPAG17, TAF3, PCDH18, PFKFB3, SEPTIN11, TSN, SLC2A1-DT, SMIM15, RPS4XP16, UBB, NKAIN1, SPINT2, LINC01149, NAA38, AC130371.1,
H2BC6, MRPS23, DGKQ, RASD1, CDK14, TRMT11, NR2F6
